WAY-309177-A
Homo sapiens, Probes & Drugs

Targets (4):
- CYP2C9 (cytochrome P450 family 2 subfamily C member 9): biochemical pActivity 6.45
- RECQL (RecQ like helicase): biochemical pActivity 5.2
- CYP2D6 (cytochrome P450 family 2 subfamily D member 6 (gene/pseudogene)): biochemical pActivity 5.6
- CYP2C19 (cytochrome P450 family 2 subfamily C member 19): biochemical pActivity 4.8
